GO term: RNA destabilization
Species: Sus scrofa
Database: Gene Ontology annotations
Description: Any process that decreases the stability of an RNA molecule, making it more vulnerable to degradative processes.
Identifier: GO:0050779
Parent terms: is a positive regulation of catabolic process; is a regulation of RNA stability; is a positive regulation of RNA metabolic process
Regulates: positively regulates RNA catabolic process
Child terms with annotated genes: mRNA destabilization (56)
Aspect: biological process
Evidence codes: IEA electronic annotation

Genes annotated directly (1):
- ZC3H18 (zinc finger CCCH-type containing 18): involved in, IEA

Further genes annotated to more specific terms (56):
ZFP36, DND1, DIS3L2, PAN2, TUT4, PARN, PATL1, DCP2, PABPN1L, CNOT6, PUM1, DCP1A, ZFP36L1, ZFP36L2, PDE12, KLHL17, YTHDF2, PNPT1, KHNYN, DCP1B, RC3H1, SAMD4B, PAN3, DCPS, METTL14,
TRIM71, FXR1, LSM1, METTL16, RIDA, UPF1, NOCT, CNOT9, PIWIL1, AGO2, NANOS2, NYNRIN, ZC3H12D, CNOT1, NANOS1, GTSF1, PIWIL2, ALKBH5, PNLDC1, CPEB3, CNOT3, FTO, YTHDF1, TARDBP, SPG11,
ZC3H12C, ZC3H12B, GIGYF2, YTHDF3, TUT1, RC3H2
